# histone deacetylase activity

Organism: Xenopus laevis
Source: Gene Ontology annotations
Aspect: molecular function
Evidence codes: IEA electronic annotation; ISS sequence or structural similarity

Removal of an acetyl group from a lysine residue in a histone.

Genes annotated directly (3):
- hdac8.L (histone deacetylase 8 L homeolog): enables, IEA; ISS
- hdac1.S (histone deacetylase 1 S homeolog): enables, IEA; ISS
- hdac1.L (histone deacetylase 1 L homeolog): enables, IEA; ISS

Genes annotated directly: enables, IEA (11):
- hdac2.L (histone deacetylase 2 L homeolog)
- hdac2.S (histone deacetylase 2 S homeolog)
- hdac3.S (histone deacetylase 3 S homeolog)
- hdac4.L (histone deacetylase 4 L homeolog)
- hdac4.S (histone deacetylase 4 S homeolog)
- hdac5.L (histone deacetylase 5 L homeolog)
- hdac5.S (histone deacetylase 5 S homeolog)
- hdac7.L (histone deacetylase 7 L homeolog)
- hdac7.S (histone deacetylase 7 S homeolog)
- sirt1.L (sirtuin 1 L homeolog)
- sirt1.S (sirtuin 1 S homeolog)

Further genes annotated to more specific terms (6):
hdac6.L, hdac9.L, hdac9.S, sirt6.L, sirt6.S, sirt7.L

Identifier: GO:0004407
Synonyms: histone deacetylase activity (NAD-independent)
Parent terms: is a protein lysine deacetylase activity; is a histone modifying activity
Child terms with annotated genes: histone deacetylase activity, NAD-dependent (3); histone H3K deacetylase activity (3); histone deacetylase activity, hydrolytic mechanism (15)
